microRNA set: IL1RL2
Species: Homo sapiens
Database: miEAA, miRTarBase mature

microRNAs (12):
hsa-miR-6511a-3p, hsa-miR-146a-5p, hsa-miR-361-3p, hsa-miR-146b-5p, hsa-miR-1229-3p, hsa-miR-4301, hsa-miR-591, hsa-miR-500b-3p, hsa-miR-6511b-3p, hsa-miR-6784-3p, hsa-miR-6862-3p, hsa-miR-4267
